caudal linear (raphe) nucleus
Mus musculus (genes given as human orthologs), Harmonizome dataset Allen Brain Atlas Adult Mouse Brain Tissue Gene Expression Profiles

Set type: tissue
Association: gene-tissue associations by differential expression of gene across tissues
Measurement: gene expression by in situ hybridization

High expression (617):
FAM169A, SEC24A, PAFAH1B3, CEPT1, NDUFAF2, CCDC89, NEMP1, IFIT1, CEP43, ATG2A, UGT8, COLGALT2, SLC37A2, PDILT, KLF11, RIGI, SPA17, ARRDC3, PLIN3, SCIN, TSSK1B, CPA5, GLYCTK, MANSC4, GINS1,
AMIGO3, REG3A, CHCHD1, TMC1, AGPAT4, SLC9B2, DNMT3B, TFAP2C, DPYD, AP2A1, TADA2B, SFT2D1, ODF4, CCDC28A, SIRT4, EEF1A1, SCEL, DDX3X, AP3B1, VIPR2, LARP4, TEDDM1, GCH1, CEBPG, FAM47A,
SMAD9, RPUSD4, IL27RA, DAZAP2, PALS1, HPF1, LPAR1, SLC6A4, CNTN1, CCDC18, SLC17A8, MYRF, PLOD1, CSF1, TRIP11, ASB1, ALDH1A1, SLC18A2, MCEMP1, MRPL22, MRPL34, NPRL3, BPNT1, HDHD3, RNF152,
COXFA4L3, PRR18, SACK1D, LOC100132146, RCAN3, MOBP, TPCN2, FTH1, MSS51, CCR10, CHRNA7, SLCO3A1, AGTR2, HAPLN2, JADE3, STAT6, SELE, HGH1, LOC101928761, CRYBA2, ASPA, PCDH9, PCDHB8, DAPK3, ACACA,
TBCD, CCDC158, TMEM53, NRARP, XRCC3, DENND3, PPP1R14A, PRR5L, EN1, NDE1, ZNF665, KCNS3, PRMT7, CLEC5A, MCTS1, GML, BBS5, GALNT4, BLOC1S5, CCDC71L, PLEKHG4, RAD50, ABCG8, RAB5C, DDB2,
FGD5, C2CD4C, ALPK3, PNOC, MCRIP1, DCST1, AKR1B1, AXDND1, YWHAZ, ERAP1, FAM174C, TEKTL1, SLC6A15, SRFBP1, WASHC5, CFI, SLC10A4, TDRP, ZNF551, RAC2, TUBGCP3, SLC22A3, TMTC3, DDC, MAPK1IP1L,
NTF3, N4BP3, DLGAP5, MEPE, INPP5F, FAM229B, INO80D, MCM9, KLB, MIF, GTPBP8, TBC1D2B, ITPK1, COX7B, FOXA1, CECR2, ZSCAN29, TRIM47, NCF1, PNLIPRP2, TRIM14, WNT5A, TPH2, XPO4, IL17F,
PMEL, ELOVL1, GALC, KANK4, CDHR2, MMP23B, MGST3, CTBP1, MUM1, BBS4, ISCA2, LTN1, CYTH2, UTP14C, BARD1, TUBA3E, ART3, LCLAT1, UBE2O, SDAD1, WWP2, CSNK1G3, DHPS, HTR1A, IDH1,
NDUFA1, DBX1, UBE3A, ZMPSTE24, CSRP3, SLC6A3, IFNK, PSMB1, SLC25A13, TACR3, RPP40, GATAD1, JAM3, FDFT1, PARM1, G6PC3, MAP3K8, DCP1B, NSUN4, TMEM33, MAPK8IP1, PLAA, SOX10, COX19, BMPR1B,
FEM1B, EBI3, AZIN2, INSIG1, RIT2, NYX, TAS2R16, ARHGEF6, NOL7, KBTBD2, SVOPL, NOPCHAP1, SLC40A1, SERPIND1, LMX1B, ESRRB, STARD10, SLC25A27, SMURF2, MOK, DNAJC9, TMEM260, BCL2, OGFOD2, AMPD3,
PPP2R1A, PTPN20, NME1, TRMT1L, TNN, ARID4B, FBXL17, TWIST2, TMEM126B, ZIC3, ZCCHC17, USP18, DNA2, RHOA, RB1CC1, FOXD4, SLC38A12, OR52H1, TRMO, GPR37, TMEM41B, HHATL, CYS1, DENND2C, AP3S2,
ARMCX6, MBD5, ACP1, NHLH2, ZNF641, ARMC6, NSUN6, CHAF1A, MCM3, CERS2, KLHL18, ETNK2, MAN1B1, PLAAT1, AMTN, CDC16, DEFB116, KCNH8, ERH, PHF7, EXOSC10, SYNJ2BP, VPS52, UCHL3, LIPH,
LEFTY2, STAT2, SPG11, NAPG, MCAT, FMNL3, PTK6, GRK4, NCAPG, UTP14A, ZNF384, APCS, GJC3, NUDT19, FIBIN, CHDH, ADAP2, FAM184A, PRKN, MROH7, MYOM3, TYW3, MCM8, DNLZ, TMEM208,
CHEK2, PGK2, CHAF1B, NME6, PGGHG, PLEKHM3, AK8, CDC6, DNAJC25, TNFSF13B, IPO4, HAUS2, SHCBP1L, ELAVL3, DCTN4, ADAM20, APBA1, PANK4, SLC22A23, AHNAK2, UGT3A1, EIF2B3, ULK4, SNRPD2, ORC3,
PRSS56, RIT1, ZNF142, MFSD12, BECN1, SNRPN, SLC7A1, UBP1, ACP6, TNKS, ZNF208, CBLN4, TFAP2D, SLC46A2, RTN4IP1, CFAP97, CYB5B, RASSF1, RAC3, POLR3K, PTPRU, ADIPOR2, THOC5, PAX7, TIMM10,
CMTM5, TSKU, ANKRD28, PPP2R2B, SPG7, DEF8, LIF, ST6GAL2, MVD, EXOG, TAMM41, TELO2, FANCI, TEDC2, WDR75, GTF3C1, CHRNA5, PNKP, EIF3L, GGCT, SLIT2, ONECUT1, SNAPC1, SLCO2A1, NTSR1,
NUP98, HGD, SLC61A1, RASGRP3, CHRNB3, MTMR4, DCTN3, AURKA, SCRT2, GREM1, GNAT2, PTGER4, RGN, KCNK9, ENPP6, NOXRED1, STEAP4, ANKRD6, GMPS, RAD51, LRRC47, CHD5, PDE8A, CRYGN, TM2D3,
COX4I2, PIR, QNG1, METTL26, TRIM16, FN3K, CSDE1, ESR2, CRBN, SLC25A37, HCRTR1, FNDC10, PRKRA, LANCL3, VWA5B1, GUCD1, KLF2, SLC23A3, DAAM2, RNF135, RHOJ, NBEAL2, SLX4, DIP2A, SGO2,
ATP6V1G1, SYPL1, PCDHB2, NDUFS8, EPHB2, USPL1, GLTPD2, EN2, SLC12A7, TRAPPC5, PCF11, CAMP, VSIG8, SIRT1, SCARB2, HDAC8, HCAR2, TMPRSS12, DOCK11, RFX7, TMEM127, CEP70, CD70, INTS4, PSME1,
ZNF91, RAVER1, ZNF804B, BNIP3L, RNMT, DRAM1, HPS1, MIA3, ARHGDIG, ZNF513, CFAP95, SYCE3, SDC2, GBP2, ZSWIM7, WIPF2, GSR, FAH, CNST, VPS26A, NAA80, CFB, ZC2HC1A, RAB34, SMC4,
SECISBP2L, EOGT, PYCR2, ERMP1, BIRC6, PHYKPL, RAD51C, ZNF217, DENND1B, PLB1, GHR, ANXA9, RASA1, STAG1, MYCBP, CCDC61, DOCK5, INIP, CLNK, PTK7, PRSS42P, BIRC2, COX6A1, LYRM9, MAGEE1,
QPRT, SQLE, AGTPBP1, NIPSNAP1, PHB2, MAOB, TSHR, ATP7B, TMEM39A, EPM2A, UQCRFS1, FRMD4A, BCL2L1, CYP27A1, TCEAL6, DNMBP, WDR25, ARID1A, RABEP1, CD82, DGAT1, CTNNA3, GLRA2, PARN, SORD,
MRFAP1, FGFR2, NOC3L, CCDC93, P2RY13, VSTM4, MINDY1, TAOK2, ABHD10, TEX44, CHRNA2, PGAP6, MOSPD2, ERI1, LIN28B, SNX6, OMD, PFDN4, PBDC1, A1BG, USP19, MSANTD4, CCDC116, DVL1, GSTM1,
PLEKHG3, ZNF579, ARHGEF10, IGF2R, CYP2S1, LCN9, EPHA3, MTPAP, ENDOG, PGAM1, PRCP, RHOF, SNTB1, FRMPD1, NTN1, ADPRM, YWHAE, COLEC11, LRRC3B, ABRA, THADA, SLC25A39, PCDHGA2, XCR1, OR4Q3,
EIF4G3, QTGAL, NR2C2, CMKLR1, SMAP2, HSPA9, IFNLR1, VPS35L, C1orf115, SLU7, CDS2, NUS1, GPSM3, P4HTM, SMTNL2, IQUB, STX16

Low expression (377):
CTSW, PLCB2, MAGT1, COX7A1, DRC5, ZDHHC18, IL23A, OTUB2, MS4A2, SSMEM1, TAAR6, OR52J3, GNRH1, FBXO6, PLSCR4, ZIC2, SPAG8, DPEP1, TMEM215, CYB5D2, FNDC3B, PODN, CENPI, OBP2B, FAM131A,
KRTAP15-1, ADAM18, PDE7B, RSF1, ADAMTS14, PUS3, PDLIM4, AP4S1, FURIN, SOST, SERPINB9, PRKD3, SERINC4, TMEM212, RGS14, ZNF638, FAM20A, ADAMTS13, NOC4L, GFY, BCL9L, HK3, FOXS1, FOXO1, FRMD6,
SP7, MMP28, TMEM37, CEP41, ATP4B, DHX33, SP110, DSCC1, THBS2, RAB5B, WWC1, MMP25, CCDC73, TNFRSF1A, QRFP, MEI4, NPL, NAT14, MOCOS, KLF8, HYCC1, ASXL3, RUNX1T1, BCL2L11, CPN1,
INPP5D, CAVIN4, OR11A1, NEUROD2, ACSS3, TSLIG3A, ICAM5, SPATA46, HOXC8, PARP2, F11R, GSTK1, POLR1F, NXNL2, HOXC10, XPO5, FIZ1, C5orf47, TBCCD1, USP15, SERPINA10, ETFBKMT, CENPE, SYCP2, MYH3,
OC90, CALHM4, COL8A2, TRPM8, LOC728763, ASGR2, ANO9, PLEC, EPPIN-WFDC6, MRC2, MPEG1, WDR76, STON1, PARP9, PLA2G2E, STARD8, LIMA1, CLPSL2, HTR7, MMD2, RBMX2, AADAT, MLEC, MAS1, PEX11G,
B3GNT2, NASP, APEX2, TTR, BAZ1A, CFAP43, TM4SF4, RASA3, LRRC66, TTC16, RGR, GFI1, CYSLTR2, F10, INTS7, PIERCE2, RDH5, SKA1, CDC42SE1, PLPPR1, LAMB3, CEP57L1, CD7, ZIC1, MPIG6B,
OR1D2, DOCK8, TRAF4, ALOX5AP, SPTY2D1, HAT1, LCN8, ZNF711, CCDC157, RALY, SEMA6B, BDH2, BRIX1, EIF2A, FOXP3, C2CD4A, CAPG, CHRNG, RBFOX1, RAB19, ESRP1, AMOTL2, FHIP1A, GABRA5, PCDHGA6,
PLCH2, ZNF627, MORN5, AXIN2, TRAM1, LYSMD4, GM2A, SORCS2, NHSL1, ATP23, MGAT4A, SLC16A7, THYN1, TRMT13, TAS2R13, HOXD4, PIEZO2, TFAP2B, SFTPA1, CD6, STPG3, SLC44A4, LUM, GLP2R, XPA,
TNNC1, TNPO1, PSMD10, ARHGEF19, MANBAL, FOXR1, ANKDD1B, RBM22, WDR62, IL18RAP, INO80, ABCA4, PRM3, KLF10, PBX1, PCK2, LDB2, LCMT1, BHLHA9, CLDN6, SOX6, KRT39, ITGB3, LGALS3, GLIPR2,
PEAK1, CCDC122, CYP8B1, SSC4D, UGT2A3, NECAP2, TEX56P, DOCK2, RDM1, ZP1, SDHAF2, CIZ1, SLC13A3, GID8, EIF4EBP1, AP3S1, KLHL31, CZIB, C8orf74, KRT25, SP6, MAN2A2, SLC35G6, RASL11B, CLDN10,
PPP4R3B, HSD3B2, CITED2, MTERF1, RAMP3, MOGAT1, ZCCHC8, ARPC5L, MAFB, SLC17A5, PFKFB4, MRPS21, YIPF4, POR, MPL, RPTN, ITPRIPL1, RGS19, SCAI, C8orf33, DHRS7, HOXB3, TMEM132D, PLA2G10, MS4A1,
ZNF362, ZNF22, GCK, PSORS1C2, IL17RD, TMEM164, SERINC2, ZDHHC13, OSMR, GSTM5, TRAPPC2, TMEM131, NRN1L, PRR29, DMRTA1, CRYGB, B2M, NSD1, PIWIL4, C3, MIER2, ROM1, PCDHGA4, ZNF605, DLX4,
RYBP, CLRN1, TWF1, MAN2A1, FAM110D, NLRP3, CCDC154, ARB2A, RBCK1, IL17RA, COL12A1, PLA2G2D, CREB3L2, SLC15A2, TIPE2, YAE1, KRT7, CCDC14, FKBP5, HLF, SERPINA9, ERLIN2, KCTD2, S100A13, HNRNPM,
IER5, PRSS16, PPP3CA, SYT10, PP2D1, GZMH, SRD5A2, POLD2, SOCS6, CRB2, PHEX, SLC41A1, PRDX6, AFF1, PCDHB12, ARL13B, RAPGEFL1, HSF5, IGFBP1, FHIP1B, SHISA5, FAM162B, JUND, ALPL, TRIP13,
ACVR2B, FBXO43, AUNIP, MCEE, TARDBP, KCNK18, PPDPF, GRIN3B, PRRG1, GOPC, ZNF775, TTLL3, TRIM31, DNMT1, NOC2L, INSM1, MEGF10, HOXB4, NMUR2, FAM171A1, ADAM11, ATL2, FHAD1, MTA2, PHYHIP,
TCF20, ALS2CL
